Programmed Cell Death and Cell Engulfment WP2829
Caenorhabditis elegans, WormEnrichr library WikiPathways 2018

Set type: genes taking part in a curated pathway

Genes (29):
- ced-1 (Cell death abnormality protein 1)
- ced-10 (Ras-related protein ced-10)
- ced-12 (Cell death abnormality protein 12)
- ced-2 (Cell death abnormality protein 2;SH3 domain-containing protein)
- ced-3 (Cell death protein 3 subunit p17)
- ced-4 (Cell death protein 4)
- ced-5 (Dedicator of cytokinesis protein 1)
- ced-6 (Cell death protein 6)
- ced-7 (ABC transporter ced-7;ABC transporter domain-containing protein)
- ced-9 (Apoptosis regulator ced-9)
- ces-1 (C2H2-type domain-containing protein)
- ces-2 (Transcription factor ces-2)
- cps-6 (Endonuclease G, mitochondrial)
- crn-1 (Flap endonuclease 1)
- crn-2 (Deoxyribonuclease TATDN1)
- crn-3 (Exosome complex component 10 homolog)
- crn-4 (3'-5' exonuclease crn-4)
- crn-5 (Exosome complex component RRP46 homolog)
- crn-6 (Cell death-related nuclease 6)
- cyp-13A1 (Putative cytochrome P450 CYP13A1)
- egl-1 (Programmed cell death activator egl-1)
- eor-1 (C2H2-type domain-containing protein;Zinc finger protein)
- eor-2 (EOR-2)
- hlh-2 (Helix-loop-helix protein hlh-2)
- hlh-3 (Helix-loop-helix protein 3)
- nuc-1 (Deoxyribonuclease-2)
- psr-1 (Bifunctional arginine demethylase and lysyl-hydroxylase psr-1;JmjC domain-containing protein)
- tra-1 (Sex-determining transformer protein 1)
- wah-1 (Pyr_redox_2 domain-containing protein)
